microRNA: gga-miR-12225-5p
Species: Gallus gallus
Database: miRDB v6.0
Method: targets predicted by MirTarget, scored from 50 to 100; a score above 80 is most likely real

Predicted targets, score 80 to 90 (15):
- ASXL1 (additional sex combs like 1, transcriptional regulator)
- PDDC1 (Parkinson disease 7 domain containing 1)
- GRHL2 (grainyhead like transcription factor 2)
- SLC2A13 (solute carrier family 2 member 13)
- PPP2R2A (protein phosphatase 2 regulatory subunit Balpha)
- TSPAN14 (tetraspanin 14)
- GLT8D2 (glycosyltransferase 8 domain containing 2)
- NUDT6 (nudix hydrolase 6)
- GCLC (glutamate-cysteine ligase catalytic subunit)
- ETS1 (v-ets avian erythroblastosis virus E26 oncogene homolog 1)
- TMEM164 (transmembrane protein 164)
- PDE3A (phosphodiesterase 3A)
- ERGIC2 (ERGIC and golgi 2)
- PLXNA2 (plexin A2)
- PHYHD1 (phytanoyl-CoA dioxygenase domain containing 1)

Predicted targets, score 90 to 100 (5):
- ADAMTS1 (ADAM metallopeptidase with thrombospondin type 1 motif 1)
- ALDH7A1 (aldehyde dehydrogenase 7 family member A1)
- ELOVL6 (ELOVL fatty acid elongase 6)
- PLEKHD1 (pleckstrin homology and coiled-coil domain containing D1)
- TRPC5 (transient receptor potential cation channel subfamily C member 5)

Transcript models since retired from RefSeq, score 80 or more (9):
XM_015275707, XM_015277955, XM_015277959, XM_015291850, XM_421181, XM_015287588, XM_015277962, XM_015279572, XM_015277961
